SIX2 (Homo sapiens): relations recorded in curated interaction databases

SIX2 interacts with ANKHD1 (IntAct/BioGRID) [PMID 28514442, 33961781]; ANKRD17 (IntAct/BioGRID) [PMID 28514442, 33961781]; APP (BioGRID) [PMID 21832049]; BCDIN3D (IntAct/BioGRID) [PMID 28514442, 33961781]; CDKN2A (IntAct/BioGRID) [PMID 27229929]; CHMP1A (IntAct/BioGRID) [PMID 28514442, 33961781]; CHMP2A (IntAct/BioGRID) [PMID 28514442, 33961781]; CHMP3 (IntAct/BioGRID) [PMID 28514442, 33961781]; CLIP4 (IntAct/BioGRID) [PMID 32296183]; CRYBG1 (BioGRID) [PMID 33961781]; ERCC6L (IntAct/BioGRID) [PMID 28514442, 33961781]; EYA1 (IntAct/BioGRID/HPRD) [PMID 11734542, 27880917, 28514442, 33961781]; EYA2 (IntAct/BioGRID) [PMID 28514442, 33961781]; EYA3 (IntAct/BioGRID/HPRD) [PMID 12215533, 28514442, 33961781]; EYA4 (IntAct/BioGRID) [PMID 27880917, 28514442, 33961781]; H4C1 (BioGRID) [PMID 30804502]; H4C11 (BioGRID) [PMID 30804502]; H4C12 (BioGRID) [PMID 30804502]; H4C13 (BioGRID) [PMID 30804502]; H4C14 (BioGRID) [PMID 30804502]; H4C15 (BioGRID) [PMID 30804502]; H4C16 (BioGRID) [PMID 30804502]; H4C2 (BioGRID) [PMID 30804502]; H4C3 (BioGRID) [PMID 30804502]; H4C4 (BioGRID) [PMID 30804502].
SIX2 interacts with H4C5 (BioGRID) [PMID 30804502]; H4C6 (BioGRID) [PMID 30804502]; H4C8 (BioGRID) [PMID 30804502]; H4C9 (BioGRID) [PMID 30804502]; HNF4A (BIND) [PMID 14988562]; KPNB1 (IntAct/BioGRID) [PMID 28514442, 33961781]; MARK2 (IntAct/BioGRID) [PMID 28514442]; PRKD1 (IntAct/BioGRID) [PMID 28514442, 33961781]; PSME3IP1 (BioGRID) [PMID 33961781]; PSMG3 (IntAct/BioGRID) [PMID 28514442, 33961781]; RELA (IntAct) [PMID 30894749]; RELB (IntAct) [PMID 30894749]; SUPT16H (IntAct/BioGRID) [PMID 28514442]; THNSL1 (IntAct/BioGRID) [PMID 28514442, 33961781]; TLE1 (BIND/IntAct/BioGRID/HPRD) [PMID 12441302, 28514442]; TLE3 (IntAct/BioGRID) [PMID 28514442, 32296183, 33961781]; TLE5 (BIND/IntAct/BioGRID/HPRD) [PMID 12441302, 32296183]; UBC (IntAct) [PMID 30894749].
SIX2 is in a complex with EYA1 (CORUM) [PMID 11734542].